Gene set: Pulmonary embolism and infarction, acute
Species: Homo sapiens
Database: Enrichr library PheWeb 2019
Set type: genes mapped to variants associated with a trait
Resource: http://pheweb.sph.umich.edu/

Genes (24):
- ST6GAL2 (ST6 beta-galactoside alpha-2,6-sialyltransferase 2)
- CD83 (CD83 molecule)
- ZNF680 (zinc finger protein 680)
- BCHE (butyrylcholinesterase)
- ZNF107 (zinc finger protein 107)
- LINC02871 (long independently transcribed non-coding RNA 2871)
- CALHM6 (calcium homeostasis modulator family member 6)
- ZNF679 (zinc finger protein 679)
- ARRB1 (arrestin beta 1)
- MRPL39 (mitochondrial ribosomal protein L39)
- ZFAT (zinc finger and AT-hook domain containing)
- SLC9C1 (solute carrier family 9 member C1)
- HK1 (hexokinase 1)
- RPS3 (ribosomal protein S3)
- MMP26 (matrix metallopeptidase 26)
- TRAPPC3L (trafficking protein particle complex subunit 3L)
- DACT2 (dishevelled binding antagonist of beta catenin 2)
- TNR (tenascin R)
- LINC02860 (long independently transcribed non-coding RNA 2860)
- RPL38 (ribosomal protein L38)
- PRKN (parkin RBR E3 ubiquitin protein ligase)
- DSG4 (desmoglein 4)
- ARPP21 (cAMP regulated phosphoprotein 21)
- NKX6-1 (NK6 homeobox 1)
